Organism: Homo sapiens
Source: Harmonizome dataset MW Enzyme Metabolite Associations
Set type: metabolite
Association: protein-metabolite associations from low-throughput or high-throughput metabolomics studies
Measurement: association by data aggregation

Genes (21):
GCSH, GART, SARDH, GLDC, DLD, AMT, MTR, FPGS, FTCD, ATIC, ALDH1L1, DHFR, SHMT1, MTHFD1L, METTL6, DHFR2, GGH, MTHFD1, DMGDH, MTFMT, SHMT2

Set: 6R-Tetrahydrofolic acid
Link: https://www.kegg.jp/entry/C00101
